PD231791
Homo sapiens, Probes & Drugs

Targets (6):
- CYP2C19 (cytochrome P450 family 2 subfamily C member 19): biochemical pActivity 5.15
- CYP2C9 (cytochrome P450 family 2 subfamily C member 9): biochemical pActivity 5.5
- CYP3A4 (cytochrome P450 family 3 subfamily A member 4): biochemical pActivity 4.65
- KMT2A (lysine methyltransferase 2A): biochemical pActivity 4.65
- MEN1 (menin 1): biochemical pActivity 4.65
- NPC1 (NPC intracellular cholesterol transporter 1): biochemical pActivity 5.45
